Organism: Sus scrofa
Source: Gene Ontology annotations
Aspect: cellular component
Evidence codes: IBA biological aspect of ancestor; IEA electronic annotation; ISS sequence or structural similarity

Genes annotated directly (12):
- ACTA1 (actin alpha 1, skeletal muscle): located in, ISS (part of mesenchymal stem cell)
- AIF1 (allograft inflammatory factor 1): located in, ISS
- CFL1 (cofilin 1): is active in, IBA | located in, ISS; IEA
- DPP4 (dipeptidyl peptidase 4): located in, ISS; IEA
- EFHD2 (EF-hand domain family member D2): is active in, IEA
- FER (FER tyrosine kinase): colocalizes with, IEA
- KITLG (KIT ligand): located in, IEA; ISS
- LIMA1 (LIM domain and actin binding 1): located in, IEA; ISS
- NME2 (NME/NM23 nucleoside diphosphate kinase 2): located in, ISS; IEA
- PDXP (pyridoxal phosphatase): colocalizes with, IEA
- RHOA (ras homolog family member A): located in, ISS; IEA
- VIL1 (villin 1): is active in, IBA | located in, IEA; ISS

Genes annotated directly: located in, IEA (91):
- A0A4X1T5V1
- A0A8D1E428
- ABLIM1 (actin binding LIM protein 1)
- ABLIM3 (actin binding LIM protein family member 3)
- ACTB (actin beta)
- AMOTL1 (angiomotin like 1)
- ANGPTL3 (angiopoietin like 3)
- APC (APC regulator of WNT signaling pathway)
- ARAP3 (ArfGAP with RhoGAP domain, ankyrin repeat and PH domain 3)
- ARHGEF7 (Rho guanine nucleotide exchange factor 7)
- ARPC2 (actin related protein 2/3 complex subunit 2)
- ARPC5 (actin related protein 2/3 complex subunit 5)
- ARPIN (actin related protein 2/3 complex inhibitor)
- AVIL (advillin)
- BRK1 (BRICK1 subunit of SCAR/WAVE actin nucleating complex)
- CAPG (capping actin protein, gelsolin like)
- CAPZB (capping actin protein of muscle Z-line subunit beta)
- CARMIL2 (capping protein regulator and myosin 1 linker 2)
- CCDC88A (coiled-coil domain containing 88A)
- CDC42BPA (CDC42 binding protein kinase alpha)
- CDC42BPB (CDC42 binding protein kinase beta)
- CDH1 (cadherin 1)
- CIB1 (calcium and integrin binding 1)
- CIB3 (calcium and integrin binding family member 3)
- CIB4 (calcium and integrin binding family member 4)
- CLRN1 (clarin 1)
- CTNNA3 (catenin alpha 3)
- CTNNB1 (catenin beta 1)
- DGKZ (diacylglycerol kinase zeta)
- ENAH (ENAH actin regulator)
- EPHA2 (EPH receptor A2)
- FAP (fibroblast activation protein alpha)
- FGD1 (FYVE, RhoGEF and PH domain containing 1)
- FLOT1 (flotillin 1)
- FLOT2 (flotillin 2)
- GDPD2 (glycerophosphodiester phosphodiesterase domain containing 2)
- HAX1 (HCLS1 associated protein X-1)
- IGF2BP1 (insulin like growth factor 2 mRNA binding protein 1)
- ILK (integrin linked kinase)
- INPPL1 (inositol polyphosphate phosphatase like 1)
- IQGAP2 (IQ motif containing GTPase activating protein 2)
- ITGB1 (integrin subunit beta 1)
- ITSN1 (intersectin 1)
- LIMK1 (LIM domain kinase 1)
- MYO10 (myosin X)
- MYO1G (myosin IG)
- NCKAP1 (NCK associated protein 1)
- NEDD9 (neural precursor cell expressed, developmentally down-regulated 9)
- NF2 (NF2, moesin-ezrin-radixin like (MERLIN) tumor suppressor)
- NRBP1 (nuclear receptor binding protein 1)
- P4HB (prolyl 4-hydroxylase subunit beta)
- PALLD (palladin, cytoskeletal associated protein)
- PDLIM4 (PDZ and LIM domain 4)
- PEAR1 (platelet endothelial aggregation receptor 1)
- PHACTR4 (phosphatase and actin regulator 4)
- PIP5K1A (phosphatidylinositol-4-phosphate 5-kinase type 1 alpha)
- PKN2 (protein kinase N2)
- PLCE1 (phospholipase C epsilon 1)
- PLCG1 (phospholipase C gamma 1)
- PLEKHH2 (pleckstrin homology, MyTH4 and FERM domain containing H2)
- PLXND1 (plexin D1)
- PODXL (podocalyxin like)
- PPP1R9B (protein phosphatase 1 regulatory subunit 9B)
- PPP6R1 (protein phosphatase 6 regulatory subunit 1)
- PSTPIP1 (proline-serine-threonine phosphatase interacting protein 1)
- PTK2B (protein tyrosine kinase 2 beta)
- PTPN13 (protein tyrosine phosphatase non-receptor type 13)
- PTPRM (protein tyrosine phosphatase receptor type M)
- RAB13 (RAB13, member RAS oncogene family)
- RAB40B (RAB40B, member RAS oncogene family)
- RAPGEF3 (Rap guanine nucleotide exchange factor 3)
- ROCK1 (Rho associated coiled-coil containing protein kinase 1)
- SCRIB (scribble planar cell polarity protein)
- SCYL3 (SCY1 like pseudokinase 3)
- SH3BP1 (SH3 domain binding protein 1)
- SH3RF1 (SH3 domain containing ring finger 1)
- SHTN1 (shootin 1)
- SNX1 (sorting nexin 1)
- SNX2 (sorting nexin 2)
- SORBS2 (sorbin and SH3 domain containing 2)
- SRGAP2 (SLIT-ROBO Rho GTPase activating protein 2)
- STMN2 (stathmin 2)
- STX2 (syntaxin 2)
- STX4 (syntaxin 4)
- SWAP70 (switching B cell complex subunit SWAP70)
- TESC (tescalcin)
- TSC1 (TSC complex subunit 1)
- TUBB3 (tubulin beta 3 class III)
- TWF2 (twinfilin actin binding protein 2)
- VAMP7 (vesicle associated membrane protein 7)
- VASP (vasodilator stimulated phosphoprotein)

Genes annotated directly: is active in, IBA | located in, IEA (19):
ABI1, ABI2, ABITRAM, AMOT, ARHGAP31, ARHGEF6, CARMIL1, CDH2, CORO1A, CTTN, DBNL, FAM89B, ITGB1BP1, KPTN, LOC100621521, LOC110255205, MYLK, WASF2, WASF3

Genes annotated directly: is active in, IBA (10):
A0A287BRC5 CARMIL3 CORO1C LOC110256054 MYO9B PARVB PDPN RNH1 RSL1D1 WASF1

Further genes annotated to more specific terms (11):
- ANTXR1 (ANTXR cell adhesion molecule 1)
- APC2 (APC regulator of WNT signaling pathway 2)
- CD44 (CD44 molecule)
- CDC42 (cell division cycle 42)
- DUSP22 (dual specificity phosphatase 22)
- ITGAV (integrin subunit alpha V)
- ITGB3 (integrin subunit beta 3)
- PLEK2 (pleckstrin 2)
- RAP2A (RAP2A, member of RAS oncogene family)
- RAP2B (RAP2B, member of RAS oncogene family)
- SYNE2 (spectrin repeat containing nuclear envelope protein 2)

GO term: lamellipodium
A thin sheetlike process extended by the leading edge of a migrating cell or extending cell process; contains a dense meshwork of actin filaments.
Identifier: GO:0030027
Parent terms: is a plasma membrane bounded cell projection; part of cell leading edge
Child terms with annotated genes: lamellipodium membrane (20); leading edge of lamellipodium (2)
